Organism: Mus musculus
Source: Enrichr library Allen Brain Atlas
Set type: genes expressed above or below the brain average in a brain structure
Resource: http://www.brain-map.org/

Up-regulated or higher (301):
Gatad2a, Rnf111, Eng, Gata4, Grtp1, Kcnk5, Pax5, Clec11a, Dkk1, ZNF778, Adamts2, Nt5e, Sgk2, C8ORF4, Rhoh, Parp12, Abca9, Rnase11, Sema3d, Il24, Igf2, Dock5, Or51d1, Kremen2, Serpinb13,
Pign, Cpb2, Mmp10, Ltbp4, C12ORF29, Gata6, Smpdl3b, Vsig10l, Awat2, Aldh1a2, Dynlt5, Cd3d, Thbs2, Plch1, Xaf1, Nid1, Serpinb12, C1ORF111, Lims2, Apoc4, Or13d1, CYP3A7, Fcgrt, Ugt1a1, Slc6a20b,
Slc30a1, Adamts7, Decr1, St6gal1, Slc16a9, Nudt17, Wnt3a, Itih2, Ube2l6, Lrrc69, C11ORF63, Bmp2, Rtl4, C5ORF46, Zfp580, Lcp2, Ovca2, Bfsp1, C1ORF185, Mro, Colec12, Efcab9, Kel, C4ORF36, Magee2,
Atp13a5, Nrl, C7ORF31, Vwf, Mmp27, Mtr, Prg2, Aqp8, Mill2, Mgp, Mpped2, Cnot6, Fam180a, Dmrt3, Alox12, Col1a1, Wnt5b, Rwdd4a, Cyth4, Ugt3a1, Bst1, Nek3, Myo1f, Ninl, Arsi,
Nhej1, Efemp1, Rnf135, Nid2, Pth2r, Otud6a, Adam20, Nxt2, Ppp1r42, Ighmbp2, Cd209b, Pdcd2l, Higd1c, Nt5c2, Or5i1, Hgf, Dcaf6, Kcnmb2, Itgb2, Hspb3, Gnat2, Mms22l, Vtn, Tll1, Ahnak,
Or6f1, Tspan8, Unc13c, Tirap, Slc6a18, C15ORF40, Rgs9bp, C5ORF45, Tifa, C16ORF78, C3ar1, Hal, Commd1, Lyg1, Klrd1, Ccr8, KIAA1751, Art1, C10ORF11, Taar9, Ca9, Kctd19, Rhbdl2, Abhd15, Egfl8,
Rnase12, Catsperg2, CMTM2, Wdsub1, Tspo2, Lipm, Shbg, Grpel2, Gpr15, Nr2e3, Rps27l, Mgat4c, Lrrc19, Gk5, Cfh, Cfl2, Ednra, Card11, Gli2, Prkag3, Ucn3, Ackr5, Il1f10, Cxcr5, Gpc5,
Gjb6, Tnfrsf18, Asb1, Slc38a11, Serpinh1, Prf1, Gng5, Anxa2, Diaph3, Stk33, Lrtm1, ZNF627, Parp10, Rfesd, Spint4, Caprin2, C2ORF73, Aebp1, Dok2, Hoxc9, Abcb7, Il18r1, Ildr1, Mustn1, Spint1,
Or51f2, Styxl2, Col13a1, Dpy19l4, C1ORF52, Wrn, Neurod4, Il1rl1, Hp, ZNF35, C19ORF38, Pcca, Foxd1, Scarf1, Notch3, Katna1, Slc12a7, C10ORF82, Mbtd1, Smoc1, Ccdc158, Nup42, Adgrg6, Pygl, C11ORF94,
Ninj2, Myl9, C15ORF48, Tmem64, Pnma3, Tmprss11d, Spic, Pask, Amn, Arhgap28, Wt1, Zfyve19, Or4d5, Ankrd44, Vsig2, Slc26a11, Bcas1, LTO1, Edn1, Rpp40, Abca12, Dpys, Slc43a1, Hdac10, Snx4,
Nfyc, Ripor3, Timp1, Nxnl2, Trim42, Ggn, Itm2a, Zfp36, Ly6g6d, Hk3, Unc45b, Col4a6, Tmem240, Pfn4, Zfp711, Cd14, Slc6a13, Bnc2, Ap1m2, Rpe65, CHST6, Vgll1, Ccdc182, Slain2, Calcrl,
Renbp, Nemp2, Slc16a3, Phex, Mfng, Usp18, Zfyve26, Serpinb7, Sycp1, Med1, Angpt1, Plat, Or1m1, OR8H1, Prdm6, Slc6a12, KIF4A, Irx4, Cfi, Oas3, Mad2l1bp, Il2ra, Slc13a1, C16ORF70, Wtip,
Csf2ra

Down-regulated or lower (300):
Hlx, Dlgap5, Setd7, Morn1, Wdr74, Pou4f1, Srxn1, Stard3nl, Fam53c, Thada, Ptpn14, Wbp1, Hmbs, Galc, Sgip1, Ipo13, Uck1, Ccnl1, Xirp2, Slc35d2, Psme3ip1, Hoxb3, Lin7c, Riox2, Fam170a,
C4ORF46, Ripk3, Pggt1b, Ly6g6c, Tmem209, Stx3, Tmed3, Lemd3, Ostc, Cxcr1, Brip1, Exosc4, Rpap3, Tfr2, Tada2b, Il36a, Psmd8, Paics, Htatip2, Slc7a5, Gcnt1, Irf8, Usp7, Lin7a, Mreg,
Plaat5, Prok2, Onecut2, Specc1l, Dld, Tm7sf2, Tctn2, C22ORF23, Mbd2, Ptbp2, Wfdc5, Slc10a1, Mrps23, Drc10, Gnai3, Commd10, Slc6a15, Srd5a3, Apex2, Arpc3, Fsd2, Ccndbp1, Rbbp9, Entpd5, Trub1,
Ncor1, Hmgxb3, Retreg1, Pnpo, Col2a1, Cadps2, Cxcl3, Syt5, Brd3, Mxd3, Rd3, Mier2, Dbnl, Apom, Auh, Eef1e1, Arpc2, Upf1, Galr2, Top3a, Mfsd12, Scap, Clk2, Ccdc97, Cables1,
Ppp1r13b, Tmc4, Cftr, Prss50, Tmem186, Ift81, Eid2b, Abhd12b, Zhx1, Ptgs2, Slc49a4, Pdcd6, Wasf1, Tmem121, Ostm1, Kdm4d, Nme2, Kcnk1, TNFRSF10A, Ift27, ISY1-RAB43, Ehmt1, Dnajb7, Barx2, Fam81b,
ZNF3, Ubxn6, Ttll9, Phox2a, Ankrd52, Chrna2, Armc1, Mrpl50, Taf1, Morc3, Poc1a, Aplf, Ddx47, Adgrf1, Cyp2u1, Zmym2, Exoc7, Myrip, Ark2c, Spcs2, Tysnd1, Prpf18, Capn3, Gimap4, Kcnmb4,
Cept1, Rrp12, Snapc2, Akr1b10, Psmd13, Arpc1a, Pde8a, Nucb2, Atg16l1, C15ORF27, Mgam, Sec16a, Ythdc1, Srl, Cntnap4, Tonsl, Itfg2, Med10, Plekhm1, Crybg2, Rnf186, Dnajb4, Fosl1, Cmpk1, Hsd17b10,
Entrep1, Cryba4, Dnajc14, Kif5c, Slc5a9, Ppp1r15b, Socs3, Zfp142, Sdhb, Eif2s1, Whrn, Mindy1, Gadl1, Ptrh2, TAS2R41, Synj2bp, Utp25, Pid1, Lmf1, Uggt2, Trpm1, LOC100130301, Aarsd1, Kctd20, Shmt1,
Eps8l1, Rabepk, Lsm10, Dnaja4, Copz1, Dusp9, Sft2d2, Cyb561d2, Chmp2b, Thnsl2, Gucy1b1, Gns, Smu1, Rps10, Taf6, Prap1, Cdca7, Abhd14a, Ddx3y, Dgkg, Ppcdc, Fanci, Efhd2, Spen, Mettl9,
Depdc7, Ar, Mospd2, Apobr, Ppp1r2, Ltc4s, Col4a4, Dnajc17, Capn10, Xrra1, Raver1, Arhgap20, C19ORF57, Lrrc8d, Bicc1, C4ORF22, Bysl, Prkab1, Ndufa7, Fam117a, Anks3, Ip6k2, MZT2A, Rps17, Pak1ip1,
Sars1, Cdc14a, Utp18, Alg6, Cnnm1, Ccdc86, Aaas, Dydc1, Gnb3, Slfnl1, Fgf16, Klhl15, Pigf, Xcl1, Spmap2, Adamts6, Srsf3, Rpl30, Lmod3, Fam117b, Vma22, Rbfox1, Birc5, Atoh8, Neurl4,
Tfap2d, Tlx2, Nfia, Cxcl16, Tssk4, Jpt1, Aldh1a3, Fabp3, Polr2a, Slc25a14, Lgr5, Taf12, Ucp2, Plxna2, Efna5, Ttl, Trpm5, Scarb1, Mcm4, Rtl5, Bcl3, Golm2, Dusp14, Nin, Obscn

Gene set: intermediate stratum of m2Lim
